GO term: guanosine phosphorylase activity
Species: Drosophila melanogaster
Database: Gene Ontology annotations
Description: Catalysis of the reaction: guanosine + phosphate = alpha-D-ribose 1-phosphate + guanine.
Identifier: GO:0047975
Parent terms: is a purine-nucleoside phosphorylase activity
Aspect: molecular function
Evidence codes: IEA electronic annotation

Genes annotated directly (1):
- CG16758 (uncharacterized protein): enables, IEA
